Organism: Homo sapiens
Source: ChEA3, Enrichr query co-occurrence library
Content: the 300 genes that most often appear with the factor in gene lists submitted for enrichment analysis

Co-occurring genes (298):
MRPS7, MRPS12, NCOA3, YWHAZ, FTH1, BHLHE40, ITM2C, ACTB, CTDSP2, DDR2, RPS24, PABPC1, NPM1, TRAF3, HSPA8, HSP90AB1, GAPDH, CSTB, FTL, PRNP, ACTG1, DDIT4, PPIA, GNPDA1, RAN,
EIF4A2, RPS3, HSP90AA1, RPS23, TPT1, BTG1, RPL15, HSPD1, ANXA2, CFL1, B2M, RPLP0, ENO1, MRPL13, LDHA, EEF1A1, PRDX1, UBC, HINT1, PSMA7, LGALS1, HNRNPA2B1, VIM, ALDOA, RPL10A,
TUBB2A, MRPL41, RPL28, HSPB1, DNPEP, EPRS1, RPS14, MTCH1, RTN4, RPL30, TUBA1B, RPS9, KLF6, RPL7A, S100A10, RACK1, YBX1, SUB1, PKM, SLC38A1, RPS27A, NACA, RPL37A, TPI1, RPL8,
HSPA5, RPS19, RPL5, DYNLL1, TXN, H2AZ1, ID2, TUBA1A, PPA1, TXNIP, MYC, EGR1, PFN1, RPS20, RPL14, RPS2, RPL19, TMSB10, HSPE1, HMGB1, SLC38A2, TSPO, PGK1, CYCS, RPL13A,
LGALS3, GNAS, SERBP1, RPS29, HMGN1, RPL31, EEF2, RPL3, PTMA, PXDN, POLR1G, RPS6, RPS5, RPS15, SKP1, SOD1, S100A6, RPL12, RPL9, RPS15A, H3-3B, RPS25, ZFP36L2, VDAC2, SLC22A5,
RPL6, PRDX5, RPL7, EIF3E, PARK7, SLC25A5, PTGES3, RSL24D1, RPL35, FABP5P1, UQCRB, DNAJA1, COXFA4, GPX4, EIF5, NPC2, RPS10, ANXA1, FOS, SLC7A5, NDUFB9, RPL27A, DDX5, DUSP12, DAD1,
CHCHD2, PCBP1, RPS11, SNX3, HOOK2, ZFP36L1, SRSF3, YWHAB, SET, GNG5, CNBP, P4HB, NOP10, RPL21, RPS26, ATP5F1A, RPL27, HNRNPA1, RPS21, RPL4, C1QBP, GSTP1, ARPC2, DDOST, OAZ1,
NDUFV2, NHP2, HSP90B1, HOOK1, RPL11, SNRPD2, SLC25A3, NDRG1, JUN, RPS8, RPL18, HMGB2, SGK1, DHX15, CD47, ATP5F1C, AZIN1, DSTN, CD63, RPL22, BTN3A3, RPS13, COX5A, RPL38, ITM2B,
MYL12A, GLUL, RPSA, COX6C, ATP5PO, CTSB, COX6A1, CALM1, STMN1, PEBP1, UQCR10, MLF2, CIRBP, CD9, RPS16, ATP5MC3, MORF4L1, SLC25A21, EEF1B2, TSC22D1, TMBIM6, GSN, CEBPB, ERH, PTP4A2,
RHOA, JPT1, YWHAQ, NAP1L1, CDKN1A, MARCKSL1, TOMM20, ATP5PF, RPL17, SRP14, RNASE1, ATP1B3, CST3, CEBPD, SEC61B, BTG2, SRSF2, LAPTM4A, ATP5F1B, TAGLN2, SERF2, COX4I1, PPIB, YWHAE, RPS18,
ELOC, ACTR3, FKBP1A, NDUFAB1, SARAF, HNRNPH1, RPL26, EIF1, TUBA1C, MYL12B, PTP4A1, HSPH1, SEC61G, CYC1, CSDE1, TMED10, RANBP1, RPL34, TUBB4B, COX7A2, HNRNPU, EIF3H, FAU, RPS28, PDPK1,
GHITM, FDFT1, ARL6IP1, RPL37, CCT5, SDCBP, RPLP2, CITED2, SQSTM1, RPL23, RPL36, SRSF7, ANXA5, EIF4A1, EEF1D, CALM2, ID1, CBX3, MORF4L2, TBCA, RPL32, CTSC, CD164

Transcription factor: ZNF706 (zinc finger protein 706)
